# NMDA glutamate receptor activity

Organism: Drosophila melanogaster
Source: Gene Ontology annotations
Aspect: molecular function
Evidence codes: IBA biological aspect of ancestor; IDA direct assay; ISS sequence or structural similarity

A cation channel that opens in response to binding by extracellular glutmate, but only if glycine or D-serine is also bound and the membrane is depolarized. Voltage gating is indirect, due to ejection of bound magnesium from the pore at permissive voltages.

Genes annotated directly (2):
- Nmdar1 (NMDA receptor 1): contributes to, IDA PMID:15823532; IBA | enables, ISS PMID:10798390
- Nmdar2 (NMDA receptor 2): contributes to, IDA PMID:15823532 | enables, ISS PMID:10798390

Identifier: GO:0004972
Synonyms: N-methyl-D-aspartate selective glutamate receptor activity; NMDA receptor
Parent terms: is a glutamate-gated receptor activity; is a voltage-gated monoatomic ion channel activity
